Organism: Homo sapiens
Source: TISSUES (Jensen lab), knowledge channel; confidence from 1 to 5
Aspect: BrendaTissueOBO

Genes annotated directly: confidence 4, UniProtKB-RC (5):
UBR1 EPOR ZSCAN29 KLF11 GANC

Term: erythroid cell
Cell that will give rise to erythrocytes.
Identifier: BTO:0002731
Parent terms: is a hematopoietic cell
